# benzaldehyde chemotaxis defective WBPhenotype:0000302

Organism: Caenorhabditis elegans
Source: WormEnrichr library Phenotypes WormBase 2018
Set type: genes associated with a phenotype

Genes (14):
kap-1, odr-2, daf-11, egl-32, odr-5, che-3, tax-4, daf-25, odr-3, odr-1, odr-6, gpc-1, odr-4, gpc-2
